# abnormal foregut epithelium morphology

Organism: Xenopus laevis
Source: Xenbase phenotype annotations

Any unspecified morphological anomaly of the foregut epithelium, such as, for example, abnormal shape or colour.

Genes whose perturbation gives this phenotype (3):
- sfrp5.L (secreted frizzled-related protein 5 L homeolog): morpholino injection PMID:18981481
- sfrp5.S (secreted frizzled-related protein 5 S homeolog): morpholino injection PMID:18981481
- wnt11b.L (wingless-type MMTV integration site family, member 11B L homeolog): morpholino injection PMID:18981481

Identifier: XPO:0141295
Synonyms: abnormal morphology of foregut epithelium
